Organism: Rattus norvegicus
Source: Gene Ontology annotations
Aspect: biological process
Evidence codes: IBA biological aspect of ancestor; ISO sequence orthology

Genes annotated directly (2):
- Fbxo45 (F-box protein 45): acts upstream of or within, ISO | involved in, IBA
- Lrit3 (leucine-rich repeat, Ig-like and transmembrane domains 3): acts upstream of or within, ISO

GO term: synapse assembly involved in innervation
The assembly of a synapse within a target tissue in which a nerve is invading.
Identifier: GO:0060386
Synonyms: synapse biogenesis involved in innervation; synaptogenesis involved in innervation
Parent terms: is a synapse assembly; part of innervation
